Organism: Macaca mulatta
Source: Gene Ontology annotations
Aspect: biological process
Evidence codes: IEA electronic annotation

Genes annotated directly (1):
- CORIN (corin, serine peptidase): involved in, IEA

GO term: regulation of systemic arterial blood pressure by atrial natriuretic peptide
The regulation of blood pressure mediated by the signaling molecule atrial natriuretic peptide.
Identifier: GO:0003050
Synonyms: blood pressure regulation by atrial natriuretic peptide
Parent terms: is a regulation of systemic arterial blood pressure by hormone
